GO term: G protein-coupled enkephalin receptor activity
Species: Canis lupus familiaris
Database: Gene Ontology annotations
Description: Combining with an enkephalin, and transmitting the signal across the membrane by activating an associated G-protein. A enkephalin is a pentapeptide (Tyr-Gly-Gly-Phe-Met or Tyr-Gly-Gly-Phe-Leu) involved in regulating nociception in the body.
Identifier: GO:0038046
Parent terms: is a G protein-coupled opioid receptor activity; is a G protein-coupled peptide receptor activity
Aspect: molecular function
Evidence codes: IBA biological aspect of ancestor; IEA electronic annotation

Genes annotated directly (1):
- OPRD1 (opioid receptor delta 1): enables, IEA; IBA
